Organism: Homo sapiens
Source: Enrichr library DisGeNET
Set type: genes associated with a disease
Resource: https://www.disgenet.org

Genes (15):
- CD1D (CD1d molecule)
- CDKN1A (cyclin dependent kinase inhibitor 1A)
- CDKN2A (cyclin dependent kinase inhibitor 2A)
- ERBB2 (erb-b2 receptor tyrosine kinase 2)
- ESR1 (estrogen receptor 1)
- JUN (Jun proto-oncogene, AP-1 transcription factor subunit)
- LINC01191 (long independently transcribed non-coding RNA 1191)
- MIB1 (MIB E3 ubiquitin protein ligase 1)
- MKI67 (marker of proliferation Ki-67)
- PDXP (pyridoxal phosphatase)
- PGR (progesterone receptor)
- PKP1 (plakophilin 1)
- RBP1 (retinol binding protein 1)
- TNC (tenascin C)
- TP53 (tumor protein p53)

Gene set: Condyloma
